Organism: Homo sapiens
Source: Enrichr library Rare Diseases GeneRIF ARCHS4 Predictions
Set type: genes associated with a disease
Resource: https://www.ncbi.nlm.nih.gov/gene/about-generif

Genes (200):
CBLC, PLAAT2, CLDN7, ATP2C2, IRF6, TSPAN8, IRAK1, BAK1, JUP, AOC1, LSR, SPINT1, CDH17, MEP1A, CANT1, GIPC1, CLRN3, ARHGEF5, GNB2, CTNNA1, MYO1D, SDC4, FAM120A, APH1A, RHOD,
CDHR5, SPINT2, FAM3D, NCOA3, ENTPD8, TUBB4B, TMEM54, LRRC59, CYB561, STARD10, AGR3, VILL, KCNK5, PHGR1, MAL2, ESRRA, GMDS, MYO5B, C19orf33, HDGF, MST1R, SPINK4, RPN1, PRSS8, XBP1,
SCNN1A, ARPC4, SDC1, GUCA2A, TMEM238L, ESRP2, SYNGR2, MUC1, SLC9A2, HDAC1, SLC27A4, ACSL5, VDAC1, BICDL2, MYO1A, COPG1, TMC4, PTPA, WFDC2, CAPN9, EZR, INAVA, EHF, ELMO3, SMARCD2,
S100A6, ARHGEF16, EPN3, AP1M2, TSPAN15, CHMP1A, KRT8, ZDHHC5, AMN, PLCB3, TUFM, GNA11, RAPGEFL1, AKR7A3, AGR2, FXYD3, ABHD17C, CD9, MGAT4B, RAB1B, S100A11, ADAM15, PPP1R14D, SLC44A4, ANXA11,
CLTB, RHOC, BAIAP2L1, MYH14, PRELID1, CDX1, GALNT3, MYL12B, LMAN2, CDC42BPG, TMBIM6, RER1, ST6GALNAC1, PKP3, F11R, CHP2, CLDN3, EIF5A, CLDN4, KRT20, LGALS4, CIB1, HNRNPF, EPCAM, CCL15-CCL14,
HSD11B2, CLCA4, PI4K2B, PERP, SPR, ELF3, HNRNPAB, ST14, PLS1, SERINC2, PRR15L, NHERF4, C11orf86, S100A16, SUCLG2, CDH1, KRT19, PRR15, AQP3, EIF3B, SDCBP2, MALL, TMED10, MUC13, MISP,
TSPAN1, GPA33, BTNL3, RNPEP, PRPF19, CHMP4B, POF1B, DYNC2I2, LAD1, JPT2, KLF5, CORO1B, B3GNT3, FUT3, UBE2Z, OVOL2, RAB25, PRSS22, SF3B4, SLC25A10, ZG16, GFUS, ADRM1, H2AJ, NHERF1,
TMED9, SACK1H, CXCL17, DAZ1, CDC42EP5, HOXC13, RHOV, GRHL2, PRDX5, SZRD1, CLDN23, TMEM250, TJP3, ESRP1, CDS1, CAPNS1, CGN, KRT18, NHSL3, CDX2, CLCA1, REG4, CAPN1, MS4A8, S100A14

Gene list: Fascioliasis
